Organism: Macaca mulatta
Source: Gene Ontology annotations
Aspect: biological process
Evidence codes: IEA electronic annotation

Genes annotated directly (2):
- SLPI (secretory leukocyte peptidase inhibitor): involved in, IEA
- ST6GALNAC1 (ST6 N-acetylgalactosaminide alpha-2,6-sialyltransferase 1): involved in, IEA

Further genes annotated to more specific terms (88):
ZNF502, PTX3, YTHDC2, CCL3, PSMC3, REST, ZDHHC20, CDK9, POU2F3, CSF1R, TRIM59, LOC697687, TRIM26, F6ZD94, CCL5, TFAP4, APOE, CDC42, TRIM10, PI4KA, PC, INPP5K, CX3CR1, ZNF639, SNW1,
EEA1, LEF1, CTDP1, APOBEC3H, NAPEPLD, CCNT1, LOC712405, HPN, VAPA, HMGA2, ZBED1, RRP1B, IGF2R, LTF, ROCK2, PAIP1, LRRC19, PPP1R15A, TRIM5, ZFYVE1, ZC3H12A, TRIM11, F6ZD87, NUCKS1, IFI27,
FASN, PHB1, FMR1, TAF11, TMEM41B, FCN3, PIK3C3, TARDBP, CARD9, CCNK, LRRC15, CAV2, NLRP6, CHD1, JUN, ZDHHC8, SMARCA4, MID2, A0A1D5RHF9, PIK3C2G, ZDHHC9, GSN, SMC6, CCL8, TBC1D20,
LOC720763, TRIM8, APCS, PRKN, VAPB, EP300, ZNRD2, FBXL2, SP1, TMEFF1, SNX3, SMARCB1, PPIB

GO term: host-mediated perturbation of symbiont process
The process in which an host alters or subverts a process in a symbiont organism. The symbiont is defined as the smaller of the organisms involved in a symbiotic interaction.
Identifier: GO:0051851
Synonyms: modulation by host of symbiont process
Parent terms: is a modulation of process of another organism
Child terms with annotated genes: host-mediated perturbation of viral process (65); host-mediated suppression of symbiont invasion (20); host-mediated modulation of intestinal microbiota composition (6)
